# Cleidocranial dysplasia

Organism: Homo sapiens
Source: Enrichr library Rare Diseases AutoRIF ARCHS4 Predictions
Set type: genes associated with a disease
Resource: https://amp.pharm.mssm.edu/geneshot/

Genes (200):
ABCC1, ABCD1, ABL1, ACIN1, ACTN1, ACTN4, ADGRA2, AKT1, AKT1S1, ANAPC2, ANKRD52, AP3D1, APH1A, ARHGAP35, ARHGEF11, ARHGEF2, ATN1, ATXN2L, ATXN7L3, BAG6, BCAR1, BCL9L, BLTP2, CAPNS1, CARM1,
CD81, CDC42BPB, CDC42EP1, CENPB, CHMP4B, CHPF, CHPF2, CIC, CLCN7, CLPTM1, CMTR1, CNOT12, CNOT3, COL16A1, CRTAP, CTDSP2, CUEDC1, DAG1, DAPK3, DLST, DNM2, DVL3, EFEMP2, EIF4G1, ERF,
EVC, FBRS, FBXL19, FKBP10, FLII, FLNA, FOSL2, FURIN, GAA, GAK, GANAB, GATAD2A, GBF1, GNB2, GPR107, GRINA, GTF3C1, HDLBP, HNRNPUL1, HTT, IGF2R, INF2, INPPL1, INTS1, ISY1-RAB43,
ITGB5, KDM5C, KHSRP, KIRREL1, KLF16, LAMB2, LAMC1, LAMP1, LASP1, LMNA, LRP1, LRP10, LZTS2, MAFK, MAPKAPK2, METRNL, MGAT1, MGAT4B, MINK1, MMP14, MOGS, MPRIP, MRC2, MXRA8, MYH9,
MYO1C, MYO9B, MYOF, NACC1, NAGLU, NCOR2, NDST1, NELFB, NFE2L1, NIBAN2, NOP9, NOTCH2, NUCB1, NUMA1, OGFR, PCNX3, PHRF1, PIEZO1, PKD1P1, PLEKHM2, PLXNA1, PLXNB2, PNPLA6, POFUT2, POLR2A,
PPARD, PPP1R12C, PRKCSH, PRR12, PRRC2A, PTK7, PTPN23, PXDC1, RAB11FIP5, RAB35, RAB5C, RAI1, RAPGEF1, REXO1, RP11-958N24.1, RPTOR, RRBP1, SBF1, SBNO2, SCAF1, SCARF2, SCRIB, SDF4, SEC16A, SEC61A1,
SELENON, SEPTIN9, SERPINH1, SH3PXD2A, SH3PXD2B, SKI, SLC12A4, SLC39A7, SLC4A2, SLC9A1, SMG5, SNX33, SNX9, SPSB1, SRCAP, SRF, SRRM2, STRN4, SUPT6H, SZRD1, TAOK2, TBC1D2B, TBC1D9B, TFE3, TIMP2,
TLN1, TMEM127, TMEM184B, TMEM250, TMEM259, TMEM63B, TNRC18, TNS3, TPM4, TRIO, TRRAP, TTYH3, U2AF2, UBE2Z, UPF1, VASN, WDR1, WDR81, ZC3H7B, ZDHHC5, ZNF316, ZNF592, ZNF777, ZNF865, ZSWIM8
